Phenotype: skeletal muscle degeneration
Species: Rattus norvegicus
Database: Rat Genome Database, Mammalian Phenotype annotations
Description: pathological deterioration of skeletal muscle tissue, often accompanied by loss of function
Identifier: MP:0009415
Parent terms: is a muscle degeneration; is a abnormal skeletal muscle morphology

Genes whose perturbation gives this phenotype (1):
- Dmd (dystrophin): PMID:41502415
